Bdp1 (B double prime 1)
Drosophila melanogaster, TFLink, small- and large-scale evidence

Targets (43):
ATP8A AttD CG12935 CG13605 CG14322 CG14326 CG14767 CG14767-RB CG15404 CG15404-RA CG30065 CG30122 CG30122-RB CG30389 CG31279 CG31279-RB CG31493 CG34126 CG34126-RB CG34299 CG4174 CG42321-RH CG4238 CG43796 CG7737
CG8036 CG8490 CG8892 CG9003 CheA56a EcR Ent2 fray GstE13 lama moody Root Sema1a Sf3a2 Smyd4-3 Spag1 Trmt6 tud
